# autoimmune enteropathy and endocrinopathy - susceptibility to chronic infections syndrome

Organism: Homo sapiens
Source: GenCC gene-disease validity submissions

Genes (1):
- STAT1 (signal transducer and activator of transcription 1): strong (autosomal dominant, Ambry Genetics); definitive (autosomal dominant, ClinGen) PMID:21727188 PMID:23534974; definitive (autosomal dominant, Illumina) PMID:21714643 PMID:21727188; strong (autosomal dominant, Labcorp Genetics (formerly Invitae)) PMID:21727188; 2 more

Identifier: MONDO:0013599
